# mesaxon

Organism: Rattus norvegicus
Source: Gene Ontology annotations
Aspect: cellular component
Evidence codes: IDA direct assay; IEA electronic annotation; ISO sequence orthology

Portion of the ensheathing process (either myelin or non-myelin) where the enveloping lips of the ensheathing cell come together so that their apposed plasma membranes run parallel to each other, separated by a cleft 12 nm wide.

Genes annotated directly (3):
- Myoc (myocilin): located in, IDA PMID:12838505
- Cldn19 (claudin 19): located in, IEA; ISO
- Mag (myelin-associated glycoprotein): located in, IDA PMID:12838505

Identifier: GO:0097453
Parent terms: is a ensheathing process
